Set: cellular response to ionizing radiation (GO:0071479)
Species: Danio rerio
Database: FishEnrichr library GO Biological Process 2018
Set type: genes annotated to a Gene Ontology biological process

Genes (10):
- rad9a (RAD9 checkpoint clamp component A)
- pole3 (polymerase (DNA directed), epsilon 3 (p17 subunit))
- xrcc6 (X-ray repair cross complementing 6)
- rad9b (RAD9 checkpoint clamp component B)
- xrcc5 (X-ray repair complementing 5)
- swi5 (SWI5 homologous recombination repair protein)
- blm (BLM RecQ like helicase)
- wrn (WRN RecQ like helicase)
- badb (BCL2 associated agonist of cell death b)
- bbc3 (BCL2 binding component 3)
